# Jph1

Organism: Mus musculus
Source: miEAA, miRTarBase mature

microRNAs (5):
- mmu-miR-3065-5p
- mmu-miR-27a-3p
- mmu-miR-27b-3p
- mmu-miR-673-5p
- mmu-miR-335-3p
